HYDROXYFASUDIL
Homo sapiens, Probes & Drugs

Targets (17):
- ACAD10 (acyl-CoA dehydrogenase family member 10): biochemical pActivity 5.4
- ALDH1A1 (aldehyde dehydrogenase 1 family member A1): biochemical pActivity 4.62
- CCL2 (C-C motif chemokine ligand 2): cellular pActivity 5.16
- CLCN2 (chloride voltage-gated channel 2): activator
- CLK1 (CDC like kinase 1): biochemical pActivity 4.62
- HPGD (15-hydroxyprostaglandin dehydrogenase): biochemical pActivity 4.85
- KCNH2 (potassium voltage-gated channel subfamily H member 2): biochemical pActivity 5.1
- PARP1 (poly(ADP-ribose) polymerase 1): biochemical pActivity 4.57
- PKN1 (protein kinase N1): biochemical pActivity 5.53
- PKN2 (protein kinase N2): biochemical pActivity 5.65
- PRKACA (protein kinase cAMP-activated catalytic subunit alpha): biochemical pActivity 5.66
- PRKACB (protein kinase cAMP-activated catalytic subunit beta): biochemical pActivity 5.66
- PRKACG (protein kinase cAMP-activated catalytic subunit gamma): biochemical pActivity 5.66
- PRKD2 (protein kinase D2): biochemical pActivity 5.59
- ROCK1 (Rho associated coiled-coil containing protein kinase 1): inhibitor; biochemical pActivity 6.27; cellular pActivity 6.82
- ROCK2 (Rho associated coiled-coil containing protein kinase 2): biochemical pActivity 6.18; cellular pActivity 6.71
- ULK1 (unc-51 like autophagy activating kinase 1): biochemical pActivity 4.63
